Organism: Drosophila melanogaster
Source: Gene Ontology annotations
Aspect: biological process
Evidence codes: IEA electronic annotation; IMP mutant phenotype

Genes annotated directly (2):
- Ten-m (Tenascin major): involved in, IMP PMID:22426000; IEA
- Ten-a (Tenascin accessory): involved in, IMP PMID:22426000; IEA

GO term: positive regulation of heterotypic cell-cell adhesion
Any process that activates or increases the frequency, rate, or extent of heterotypic cell-cell adhesion.
Identifier: GO:0034116
Parent terms: is a positive regulation of cell-cell adhesion; is a regulation of heterotypic cell-cell adhesion
Regulates: positively regulates heterotypic cell-cell adhesion
